Disease: lactic acidosis
Species: Homo sapiens
Database: Alliance of Genome Resources disease annotations
Description: A metabolic acidosis characterized by buildup of lactate.
Identifier: DOID:3650
Parent terms: is a metabolic acidosis
Child terms with annotated genes: mitochondrial DNA depletion syndrome 9 (1); mitochondrial pyruvate carrier deficiency (1); GRACILE syndrome (1); combined oxidative phosphorylation deficiency 2 (1); combined oxidative phosphorylation deficiency 3 (1); Congenital Infantile Lactic Acidosis (1)
Evidence codes: IAGP association of genotype and phenotype; IEA electronic annotation

Associated genes (11):
- SLC25A31 (solute carrier family 25 member 31): implicated via orthology, IEA based on PET9 (Sce)
- SLC25A6 (solute carrier family 25 member 6): implicated via orthology, IEA based on PET9 (Sce)
- ISCU (iron-sulfur cluster assembly enzyme): implicated, IAGP
- SLC25A5 (solute carrier family 25 member 5): implicated via orthology, IEA based on PET9 (Sce)
- PNPLA8 (patatin like domain 8, phospholipase A2): implicated, IAGP
- PYGL (glycogen phosphorylase L): implicated via orthology, IEA based on Pygl (Rno) | implicated, IAGP PMID:17705025
- LYRM7 (LYR motif containing 7): implicated via orthology, IEA based on MZM1 (Sce)
- DLAT (dihydrolipoamide S-acetyltransferase): implicated via orthology, IEA based on dlat (Dre)
- MT-ND6 (mitochondrially encoded NADH dehydrogenase 6): implicated via orthology, IEA based on mt-Nd6 (Mmu)
- TRMT5 (tRNA methyltransferase 5): implicated via orthology, IEA based on TRM5 (Sce)
- SLC25A4 (solute carrier family 25 member 4): implicated via orthology, IEA based on PET9 (Sce)

Further genes annotated to more specific terms (6):
- DLD (dihydrolipoamide dehydrogenase)
- SUCLG1 (succinate-CoA ligase GDP/ADP-forming subunit alpha)
- MPC1 (mitochondrial pyruvate carrier 1)
- MRPS16 (mitochondrial ribosomal protein S16)
- TSFM (Ts translation elongation factor, mitochondrial)
- BCS1L (BCS1 ubiquinol-cytochrome c reductase complex chaperone)
